phosphomimetic
Homo sapiens, Harmonizome dataset Phosphosite Textmining Biological Term Annotations

Set type: biological term
Association: protein-biological term associations by occurrence of biological term in abstracts of publications describing phosphosite on protein
Measurement: association by text-mining

Genes (241):
AANAT, ABI1, ACACA, ACO1, ACTN4, ADCY2, AJUBA, AKT1, AR, ARHGDIA, ARHGDIB, ATF2, ATXN1, AURKA, AURKB, BANF1, BCL2, BTK, CALD1, CALM1, CARHSP1, CASP6, CAV1, CBLC, CCDC88A,
CCT2, CDC25B, CDC25C, CDCA8, CDH5, CDK1, CDK5R1, CDK5R2, CDKN1A, CDKN1B, CDKN2A, CDT1, CEBPB, CENPA, CFL1, CLDN2, CLIP1, CORO1C, CRK, CTNNB1, CTTN, CXCR4, CYCS, CYP19A1, CYP1A1,
CYP3A4, DAPK1, DCP1A, DCX, DDX5, DIAPH2, DIAPH3, DLG4, DMBT1, DNM1L, DNPH1, DOCK6, DYNLL1, DYNLL2, ECT2, EEA1, EGFR, EIF2S1, ELAVL1, ELK1, EPS8, ERMN, EXOC4, EZR, FANCD2,
FGFR1, FHOD1, FLCN, FMR1, FOXG1, FOXO3, FSCN1, FUS, FXR1, FXYD1, G3BP1, GABRA1, GCM1, GIT1, GJA1, GLIS2, GRIA1, GRIK2, GRIN2C, GUCY1A1, HDAC4, HDAC5, HDAC9, HIF1A, HK2,
HNF4A, HNRNPA1, HSP90AA1, HSPB1, HTT, IKZF1, ILF3, IQGAP1, IQGAP2, IRF3, IRF5, IRF7, ITGB1, ITPR1, ITPR2, KCNA1, KCNMA1, KCNQ1, KCNQ2, KDR, KLC1, KRAS, LIG4, LIMK1, LIMK2,
MAFA, MAP2K1, MAP2K2, MAP3K8, MAPK1, MAPK14, MAPK3, MAPK7, MAPK8, MAPKAP1, MARCKSL1, MCC, MCL1, MCM2, MCM7, MDM2, MSN, MTMR2, MUTYH, MYBPC3, MYC, MYL9, MYOCD, NHERF1, NLRC4,
NOLC1, NOS3, NOXA1, NPM1, NR1H4, NR1I2, NUMB, OCLN, OGG1, ORC2, OSBP, PAK1, PARD6A, PARVA, PDE11A, PDX1, PEA15, PER2, PFN1, PIP5K1B, PLCG1, PLD1, PLIN1, PLN, PML,
PODXL, POLD3, PPP1R1A, PRKAA1, PRKAA2, PRKCA, PRKCD, PSMC5, PTK2, PXN, RAB11A, RAF1, RAN, RAP1B, RASSF1, RBSN, RDX, RELA, RHOA, RIGI, ROCK2, RPA2, RPS6, RPS6KA1, RPS6KA3,
RPS6KB1, RPTOR, RTKN, RUNX1, RUNX2, RYR2, SCN5A, SERPINF1, SET, SH3KBP1, SH3PXD2B, SH3RF1, SIAH2, SLC9A1, SNAP25, SNAPIN, SRC, STAT1, STAT2, STAT3, STIM1, STK11, STK38, STXBP1, STXBP3,
SYN1, TARDBP, THOC5, TP53, TP73, TPD52, TRIM28, TRIP6, TRPC6, TTK, TUBG1, USP1, VASP, XPA, XRCC6, YAP1
